Organism: Mus musculus
Source: MSigDB 2026.2.Mm, Reactome pathways

Members (64):
- Psma7 (proteasome subunit alpha 7)
- Psmd2 (proteasome (prosome, macropain) 26S subunit, non-ATPase, 2)
- Csnk1a1 (casein kinase 1, alpha 1)
- Psmc4 (proteasome (prosome, macropain) 26S subunit, ATPase, 4)
- Psmb7 (proteasome (prosome, macropain) subunit, beta type 7)
- Psma5 (proteasome subunit alpha 5)
- Rps27a (ribosomal protein S27A)
- Chek1 (checkpoint kinase 1)
- Psmd11 (proteasome (prosome, macropain) 26S subunit, non-ATPase, 11)
- Ccna1 (cyclin A1)
- Psmb3 (proteasome (prosome, macropain) subunit, beta type 3)
- Nek11 (NIMA (never in mitosis gene a)-related expressed kinase 11)
- Csnk1e (casein kinase 1, epsilon)
- Psmc5 (protease (prosome, macropain) 26S subunit, ATPase 5)
- Psmb4 (proteasome (prosome, macropain) subunit, beta type 4)
- Psma4 (proteasome subunit alpha 4)
- Adrm1 (adhesion regulating molecule 1 26S proteasome ubiquitin receptor)
- Ccne2 (cyclin E2)
- Ubb (ubiquitin B)
- Mapk11 (mitogen-activated protein kinase 11)
- Ccna2 (cyclin A2)
- Psmd13 (proteasome (prosome, macropain) 26S subunit, non-ATPase, 13)
- Skp1 (S-phase kinase-associated protein 1)
- Fbxw11 (F-box and WD-40 domain protein 11)
- Chek2 (checkpoint kinase 2)
- Psmc2 (proteasome (prosome, macropain) 26S subunit, ATPase 2)
- Uba52rt (ubiquitin A-52 residue ribosomal protein fusion product 1, retrotransposed)
- Cdk2 (cyclin dependent kinase 2)
- Psma6 (proteasome subunit alpha 6)
- Psmb5 (proteasome (prosome, macropain) subunit, beta type 5)
- Psmd12 (proteasome (prosome, macropain) 26S subunit, non-ATPase, 12)
- Cdc25a (cell division cycle 25A)
- Psma2 (proteasome subunit alpha 2)
- Plk3 (polo like kinase 3)
- Rbx1 (ring-box 1)
- Cul1 (cullin 1)
- Ccne1 (cyclin E1)
- Mdm2 (MDM2 proto-oncogene)
- Uba52 (ubiquitin A-52 residue ribosomal protein fusion product 1)
- Atm (ataxia telangiectasia mutated)
- Psmc1 (protease (prosome, macropain) 26S subunit, ATPase 1)
- Cdkn1a (cyclin dependent kinase inhibitor 1A)
- Psmd3 (proteasome (prosome, macropain) 26S subunit, non-ATPase, 3)
- Cdkn1b (cyclin dependent kinase inhibitor 1B)
- Psmc3 (proteasome (prosome, macropain) 26S subunit, ATPase 3)
- Psma3 (proteasome subunit alpha 3)
- Psmc6 (proteasome (prosome, macropain) 26S subunit, ATPase, 6)
- Psmd7 (proteasome (prosome, macropain) 26S subunit, non-ATPase, 7)
- Gsk3b (glycogen synthase kinase 3 beta)
- Zfp385a (zinc finger protein 385A)
- Mapk14 (mitogen-activated protein kinase 14)
- Trp53 (transformation related protein 53)
- Cop1 (COP1, E3 ubiquitin ligase)
- Psma1 (proteasome subunit alpha 1)
- Psmb1 (proteasome (prosome, macropain) subunit, beta type 1)
- Psmb2 (proteasome (prosome, macropain) subunit, beta type 2)
- Psmb6 (proteasome (prosome, macropain) subunit, beta type 6)
- Psmd6 (proteasome (prosome, macropain) 26S subunit, non-ATPase, 6)
- Mdm4 (MDM4 regulator of p53)
- Psmd8 (proteasome (prosome, macropain) 26S subunit, non-ATPase, 8)
- Psmd1 (proteasome (prosome, macropain) 26S subunit, non-ATPase, 1)
- Phf20 (PHD finger protein 20)
- Ubc (ubiquitin C)
- Psmd14 (proteasome (prosome, macropain) 26S subunit, non-ATPase, 14)

Gene list: REACTOME_G1_S_DNA_DAMAGE_CHECKPOINTS
G1/S DNA Damage Checkpoints
Exact source: R-MMU-69615
